Organism: Homo sapiens
Source: ChEA3 tissue library, prostate
Content: genes co-expressed with the factor in samples of this tissue

Co-expressed genes (300):
PRKCSH, SCAF1, CTB-50L17.10, ANO8, ATP13A1, MAP2K7, NPEPL1, MAP3K10, NDOR1, PNPLA6, INTS1, LIMK1, TYK2, RECQL5, ILF3, FKBP8, ANAPC2, PFKL, ABCA7, AP2A1, FBF1, KMT5C, XAB2, STXBP2, TMEM259,
CENPT, TAF1C, RHOT2, ACADVL, U2AF2, RANBP3, TBC1D10B, TAOK2, DNM2, EVPL, PRPF40B, EPS8L2, HDAC10, SUPT5H, PPP6R1, LSR, CSNK1G2, CNOT3, EVI5L, MED25, LMTK3, LRSAM1, PPP2R3B, TOP3B, GTPBP3,
CDC42BPG, SBF1, TNPO2, ZNF598, BTBD2, DVL3, TAFAZZIN, SKIC2, ZNF512B, ARFGAP1, CEP131, PLEKHH3, SRRT, UPF1, HGS, PCSK4, NUP62, RABL6, OGFR, MAN2B1, CNTROB, LAMA5, SNX8, VARS2, SCYL1,
MED24, SLC2A4RG, ZNF358, BRAT1, LIME1, RAB11B, ZNF335, LMF2, CACTIN, TMEM94, SH3GL1, IRF3, GLI4, TBC1D17, NR1H2, SNAPC4, LRP5, PKN1, ZNF282, ANKRD13D, UBE2O, KLC2, STARD3, SHARPIN, CPSF1,
PTOV1, DDX41, BAG6, CHERP, DDX11, MIGA2, RTEL1, DDA1, PABPC1L, RHPN1, ARHGAP33, CCDC106, MTG2, PPP1R16A, MAP1S, RNF40, MAP2K2, ACBD4, POLRMT, MAST3, PELP1, YJU2B, RAD23A, ZNF653, UCKL1,
TRIM65, TAB1, FHOD1, E4F1, GPR137, TELO2, PCNX3, MAP3K11, ZNF865, TCEA2, PIEZO1, QTRT1, PCED1A, MINK1, TAF6, GAA, RBCK1, RFNG, AGAP3, PRKACA, CHTF18, PIK3R2, DUS1L, REXO1, PCGF2,
ZNF768, ZC3H18, UBXN6, CIZ1, SACK1H, PNKP, LZTR1, AKAP17A, FIZ1, RNF31, CCHCR1, GPS1, GTF2F1, MAP4K2, SIPA1, INPP5E, FASTK, PRRC2A, SLC38A10, ARHGEF18, SMPD4, PLXNB3, WBP2, SF3A2, ABCA2,
TLE5, ZNF444, EDC4, SLC26A6, CCAR2, EPN1, MTA1, SCRIB, MLLT1, SETD1A, ABHD8, ROBO3, TMEM132A, SIRT6, PIGQ, MEN1, DCAF15, MBD3, NLRX1, WIZ, GGA3, BAP1, MYBBP1A, ENGASE, DHX38,
TRIM28, USF2, TBC1D9B, FZR1, PPP1R26, IKBKG, EML3, ZNF787, CEP170B, TMEM161A, PLD3, EHMT2, TM9SF4, TEPSIN, LPIN3, KRABD3, CDC37, RAVER1, GBA2, ZNF777, PRR12, CAMTA2, ADGRL1, INPPL1, AKT1S1,
ARAP1, MGAT4B, KHSRP, PTPN23, ZNF784, TARBP2, AP3D1, SAMD1, SLC12A7, ZNF579, AGRN, SHKBP1, ZNF316, FPGS, GAS2L1, TUBGCP2, GTPBP6, SCRN2, ADAMTS13, LLGL2, GRK2, EXOC3, MLF2, ZC3H3, BCL9L,
FBXW5, SAMD10, HEXIM2, LY6E, TMUB1, RNF44, MUS81, MBOAT7, NPRL3, STK11, NCKIPSD, EPHB4, LLGL1, RAB40C, PCIF1, MYO18A, SARS2, USP19, CLCN7, ZFYVE19, ARHGDIA, TRPC4AP, CPNE1, STRN4, VPS16,
NAT9, ULK3, LRRC45, POLD1, C20orf96, SLC26A11, NELFB, GIPC1, CLUH, ULK1, TSEN54, TTYH3, TUT1, PRR14, CAPN1, CSNK1E, CASKIN2, MAPK12, KIF1C, GMIP, ATG9A, ZFTRAF1, DUS3L, PLXNA1, LONP1

Transcription factor: CC2D1A (coiled-coil and C2 domain containing 1A)
